Organism: Homo sapiens
Source: Rat Genome Database disease ontology annotations
Evidence codes: ISO sequence orthology

Genes annotated directly (2):
- TLR3 (toll like receptor 3): severity, ISO PMID:18097050
- PRF1 (perforin 1): ISO PMID:22396645

Further genes annotated to more specific terms (14):
EIF2AK2 FOXP3 IRF1 KLRK1 MAPK8 MAVS MTHFR RIPK3 RNASEL SCN2A TLR2 TNFRSF8 TNFSF8 WAS

Disease: milker's nodule
A viral infectious disease that results in infection of cattle and humans, located in skin, has material basis in Pseudocowpox virus (Parapoxvirus pseudocowpox), which is transmitted by contact with the infected cow teats, or transmitted by fomites. The infection results in formation of lesions on the fingers, hands, and forearms and has symptom fever, has symptom lymphangitis, and has symptom lymphadenopathy.
Identifier: DOID:8729
Synonyms: Milker's Node; Milker's Nodes; Milker Nodes; milker nodule; milkers' node; Milkers Nodes
Parent terms: is a DNA Virus Infections
Child terms with annotated genes: vaccinia (6); smallpox (2); molluscum contagiosum (2); Infectious Ectromelia (4)
